Organism: Saccharomyces cerevisiae S288C
Source: Alliance of Genome Resources disease annotations
Evidence codes: IEA electronic annotation

Associated genes (2):
- YPR003C (uncharacterized protein): implicated via orthology, IEA based on SLC26A4 (Hsa)
- FKH1 (forkhead family transcription factor FKH1): implicated via orthology, IEA based on Foxi1 (Mmu)

Disease: Pendred syndrome
A syndrome characterized by bilateral prelingual sensorineural hearing loss and euthyroid goiter and that has material basis in homozygous or compound heterozygous mutation in the SLC26A4 gene on chromosome 7q.
Identifier: DOID:0060744
Synonyms: autosomal recessive sensorineural hearing impairment and goiter; congenital hypothyroidism due to dyshormonogenesis, 2B; deafness with goiter; genetic defect in thyroid hormonogenesis 2B; Goiter-deafness syndrome; PDS
Parent terms: is a autosomal recessive disease; is a familial thyroid dyshormonogenesis; is a sensorineural hearing loss; is a nodular goiter; is a syndrome
